Compounds and their targets, Probes & Drugs
Organism: Homo sapiens

LANEPITANT: TACR1 (cellular pActivity 9.64)
Phenylalanylamide: TACR1 (inhibitor; biochemical pActivity 5.3)
NEUROKININ B: TACR2 (agonist; biochemical pActivity 6.35; cellular pActivity 7.59); TACR1 (agonist; biochemical pActivity 6.25; cellular pActivity 7.01); TACR3 (agonist; biochemical pActivity 8.4; cellular pActivity 8.12)
GR100679: TACR2 (antagonist)
ZM 253270: TACR2 (antagonist)
Ibodutant: TACR2 (antagonist; biochemical pActivity 10.05; drug target)
FK 888: TACR2 (antagonist; biochemical pActivity 6.1); MAPT (biochemical pActivity 4.5); TACR1 (antagonist; biochemical pActivity 9.1)
R396: TACR2 (antagonist; biochemical pActivity 6.5)
YM49598: TACR2 (antagonist; biochemical pActivity 6.8)
nepadutant: TACR2 (antagonist; biochemical pActivity 8.6)
YM44778: TACR2 (antagonist; biochemical pActivity 8.6)
ZM-274773: TACR2 (antagonist; biochemical pActivity 8.62)
MEN10627: TACR2 (antagonist; biochemical pActivity 9.2)
GR94800: TACR2 (antagonist; biochemical pActivity 9.8)
YM44781: TACR2 (antagonist; biochemical pActivity 9.9)
nepadutant: TACR2 (antagonist; drug target)
LANEPITANT: TACR2 (biochemical pActivity 4.7); TACR1 (antagonist; biochemical pActivity 9.82; cellular pActivity 9.73); TACR3 (biochemical pActivity 4.7)
PD242171: TACR2 (biochemical pActivity 4.92); TACR1 (biochemical pActivity 5.17); TACR3 (biochemical pActivity 4.92; cellular pActivity 6.14)
PD157672: TACR2 (biochemical pActivity 5.18); TACR1 (cellular pActivity 5.0); TACR3 (antagonist; biochemical pActivity 7.85; cellular pActivity 7.6)
PD083476: TACR2 (biochemical pActivity 5.21); TACR1 (cellular pActivity 5.0); TACR3 (biochemical pActivity 7.66; cellular pActivity 7.4)
PD084696: TACR2 (biochemical pActivity 5.3); TACR1 (cellular pActivity 5.0); TACR3 (biochemical pActivity 7.82; cellular pActivity 7.41)
PD119391: TACR2 (biochemical pActivity 5.49); NMBR (cellular pActivity 5.58)
PD024015: TACR2 (biochemical pActivity 5.53; cellular pActivity 5.53); TACR3 (biochemical pActivity 7.51; cellular pActivity 7.5)
Spantide I: TACR2 (biochemical pActivity 5.8); TACR1 (biochemical pActivity 6.8); TACR3 (biochemical pActivity 6.2)
[MePhe7]-Neurokinin B: TACR2 (biochemical pActivity 5.8); TACR3 (biochemical pActivity 9.52; cellular pActivity 8.59)
PD-160946: TACR2 (biochemical pActivity 5.82); TACR1 (cellular pActivity 5.66); TACR3 (biochemical pActivity 7.85; cellular pActivity 7.8)
PD-161182: TACR2 (biochemical pActivity 6.1); TACR1 (cellular pActivity 5.52); TACR3 (biochemical pActivity 8.41; cellular pActivity 8.14)
TALNETANT: TACR2 (biochemical pActivity 6.84); TACR3 (antagonist; biochemical pActivity 9.0)
PD047066: TACR2 (biochemical pActivity 7.3); TACR3 (antagonist; biochemical pActivity 8.4; cellular pActivity 8.46)
OSANETANT: TACR2 (biochemical pActivity 7.54); TACR3 (biochemical pActivity 8.84); TACR1 (biochemical pActivity 6.13)
PD128908: TACR2 (biochemical pActivity 7.66)
Neurokinin A(4-10): TACR2 (biochemical pActivity 8.22)
PD079106: TACR2 (biochemical pActivity 8.43); TACR3 (biochemical pActivity 5.93); TACR1 (biochemical pActivity 5.37)
UK-224671: TACR2 (biochemical pActivity 8.6)
MEN-10627: TACR2 (biochemical pActivity 9.2); TACR1 (cellular pActivity 6.1)
ZD6021: TACR2 (cellular pActivity 9.2); TACR3 (cellular pActivity 7.13); TACR1 (antagonist; biochemical pActivity 9.9; cellular pActivity 9.96)
GR94800: TACR2 (cellular pActivity 9.81)
[125I][MePhe7]NKB: TACR3 (agonist)
ELEDOISIN: TACR3 (agonist; biochemical pActivity 6.4; cellular pActivity 8.21); TACR1 (agonist; biochemical pActivity 8.6)
SENKTIDE: TACR3 (agonist; biochemical pActivity 7.85; cellular pActivity 8.06); TACR1 (biochemical pActivity 4.46)
